Organism: Homo sapiens
Source: Harmonizome dataset DisGeNET Gene-Phenotype Associations
Set type: phenotype
Association: gene-phenotype associations curated from genetic association studies
Measurement: genetic association by data aggregation from genome-wide association and other genetic association studies

Genes (11):
- HMOX1 (heme oxygenase 1)
- PCYT1A (phosphate cytidylyltransferase 1A, choline)
- APOC3 (apolipoprotein C3)
- ADIPOQ (adiponectin, C1Q and collagen domain containing)
- LDLR (low density lipoprotein receptor)
- APOB (apolipoprotein B)
- APOE (apolipoprotein E)
- PLXNA2 (plexin A2)
- MON2 (MON2 regulator of endosome-to-Golgi trafficking)
- CST3 (cystatin C)
- AGT (angiotensinogen)

Gene list: Thin-Cap Fibroatheroma
Link: https://www.disgenet.org/browser/0/1/0/C4476910
